Organism: Homo sapiens
Source: Harmonizome dataset HPO Gene-Disease Associations
Set type: phenotype
Association: gene-phenotype associations by mapping disease genes to disease phenotypes
Measurement: association by data aggregation

Genes (28):
POMGNT1 FKRP PAFAH1B1 WDR62 OCLN LARGE1 ACTG1 POMT1 PEX13 PHGDH ACTB FTO CRPPA KIF2A POMK DCX VIPAS39 FKTN POMT2 B3GNT1 RELN TUBA1A NDE1 POMGNT2 RXYLT1
VPS33B B3GALNT2 ARX

Gene list: lissencephaly
A congenital nervous system abnormality characterized by the absence of folds in the cerebral cortex and caused_by defective neuronal migration during the 12th to 24th weeks of gestation. (Human Disease Ontology, DOID_0050453)
Link: http://compbio.charite.de/hpoweb/showterm?id=HP:0001339
